Compound: UNII-A0730CX801
Species: Homo sapiens
Database: DSigDB
Evidence: text mining of abstracts

Genes named with it (1):
- SLC5A5 (solute carrier family 5 member 5): PMID 22540327, 21587209, 22043296, 22043296, 23868101, 20384490
